SNORD96A (Homo sapiens): relations recorded in curated interaction databases

SNORD96A interacts with RNA5-8S5 (IntAct) [PMID 27184079].